Organism: Homo sapiens
Source: miEAA, miRWalk GO mature

microRNAs (1):
hsa-miR-124-3p

microRNA set: GO0036020 endolysosome membrane
